HPO Gene-Disease Associations
Organism: Homo sapiens
Source: Harmonizome
Phenotype-causing gene mutations of human phenotypes from disease knowledgebases

aortic valve calcification: HGD
  Deposition of calcium salts in the aortic valve. (Human Phenotype Ontology, HP_0004380)
aplasia/hypoplasia of the premaxilla: GLI2, PTCH1
  Absence or underdevelopment of the premaxilla. (Human Phenotype Ontology, HP_0010756)
autonomic erectile dysfunction: LMNB1
  Impotence (inability to develop or maintain an erection) resulting from abnormal functioning of the autonomic nervous system. (Human Phenotype Ontology, HP_0008652)
hypersegmentation of proximal phalanx of third finger: GDF5
  Presence of an additional phalanx-like bone, producing an extra, wedge-shaped bone at the base of the proximal phalanx of the third finger. (Human Phenotype Ontology, HP_0011929)
anxiety (with pheochromocytoma): SDHB, SDHC, SDHD
middle age onset: PSEN2, SNCA
  A type of adult onset with onset of symptoms at the age of 40 to 60 years. (Human Phenotype Ontology, HP_0003596)
metacarpal diaphyseal endosteal sclerosis: LRP5
  Increase in bone denisty in the diaphyseal (shaft) region of a metacarpal bone. (Human Phenotype Ontology, HP_0006174)
lung segmentation defects: FANCB, GPC3
proximal femoral metaphyseal irregularity: TRPV4
  Irregularity of the normally smooth surface of the proximal metaphysis of the femur. (Human Phenotype Ontology, HP_0003411)
broad distal phalanges of all fingers: B3GAT3, IFT122
  Abnormally wide (broad) distal phalanx of finger of all fingers. (Human Phenotype Ontology, HP_0009880)
increased laxity of fingers: COL6A1, COL6A2, COL6A3
increased muscle glycogen content: ENO3, PFKM
  An increased amount of glycogen in muscle tissue. (Human Phenotype Ontology, HP_0009051)
absent gallbladder: RFX6
  A developmental defect in which the gallbladder fails to form. (Human Phenotype Ontology, HP_0011467)
hypoplasia of the epiglottis: GLI3, NEK1, PRRX1, SF3B4
  Hypoplasia of the epiglottis. (Human Phenotype Ontology, HP_0005349)
perimembranous ventricular septal defect: ATRX, CITED2, GATA6
  A ventricular septal defect that is confluent with and involves the membranous septum and is bordered by an atrioventricular valve, not including the type 3 VSDs. (Human Phenotype Ontology, HP_0011682)
abnormality of the distal femoral epiphysis: COL11A1, IHH
  Any abnormality of the distal epiphysis of the femur. (Human Phenotype Ontology, HP_0010590)
abnormality of the distal phalanx of the 3rd finger: COL2A1, FGFR2, TWIST1
cleft vertebral arch: RNU4ATAC
  A discontinuity of the vertebral arch (FMA:11946), i.e., of the posterior part of a vertebra. (Human Phenotype Ontology, HP_0004616)
elevated mean arterial pressure: AGTR1, PNMT, PTGIS
congenital posterior urethral valve: CHRM3, H19, SRCAP
  A developmental defect resulting in an obstructing membrane in the posterior male urethra. (Human Phenotype Ontology, HP_0010957)
agenesis of pulmonary vessels: STRA6
retinal nonattachment: ATOH7
  Failure of attachment of the retina during development. (Human Phenotype Ontology, HP_0007899)
distal tibial bowing: COL10A1
  A bending or abnormal curvature of the distal portion of the tibia. (Human Phenotype Ontology, HP_0006414)
paraganglioma of head and neck: SDHAF2, SDHB, SDHC, SDHD
two carpal ossification centers present at birth: GPC3
neoplasm of the adrenal medulla: SDHB, SDHC, SDHD
  The presence of a neoplasm of the adrenal medulla. (Human Phenotype Ontology, HP_0100642)
increased serum 1,25-dihydroxyvitamin d3: CLCN5, SLC34A3, VDR
spinal neurofibromas: NF1
  Neurofibromas originating in the spine. (Human Phenotype Ontology, HP_0009735)
ileal atresia: DIS3L2
  An abnormal closure, or atresia of the tubular structure of the ileum. (Human Phenotype Ontology, HP_0011102)
falciform retinal fold: FZD4, LRP5, NDP
  An area of the retina that is buckled so that a sector-shaped sheet of retina lies in front of the normal retina. This feature is of congenital onset. (Human Phenotype Ontology, HP_0001493)
